Disease: hepatitis B
Species: Xenopus tropicalis
Database: Alliance of Genome Resources disease annotations
Description: A viral hepatitis that results in inflammation located in liver, has material basis in Hepatitis B virus (Orthohepadnavirus hominoidei), which is transmitted by sexual contact, blood transfusions, or fomites like needles or syringes. The infection has symptom fever, fatigue, loss of appetite, nausea, vomiting, abdominal pain, clay-colored bowel movements, joint pain, and jaundice.
Identifier: DOID:2043
Synonyms: hepatitis B infection; hepatitis B virus infection
Parent terms: is a Hepadnaviridae Infections; is a Human Viral Hepatitis
Evidence codes: IEA electronic annotation

Associated genes (92):
- adar (adenosine deaminase, RNA-specific): implicated via orthology, IEA based on ADAR (Hsa)
- apoa1 (apolipoprotein A-I): marker via orthology, IEA based on APOA1 (Hsa)
- apoe (apolipoprotein E): implicated via orthology, IEA based on APOE (Hsa)
- c2 (complement C2): implicated via orthology, IEA based on C2 (Rno)
- ca9 (carbonic anhydrase IX): implicated via orthology, IEA based on CA9 (Hsa)
- ccl4 (C-C motif chemokine ligand 4): marker via orthology, IEA based on CCL4 (Hsa)
- ccl5 (chemokine (C-C motif) ligand 5): implicated via orthology, IEA based on CCL5 (Hsa) | marker via orthology, IEA based on CCL5 (Hsa)
- ccnd2 (cyclin D2): marker via orthology, IEA based on CCND2 (Hsa) | implicated via orthology, IEA based on CCND2 (Hsa)
- ccr2 (chemokine (C-C motif) receptor 2): implicated via orthology, IEA based on CCR5 (Hsa) | marker via orthology, IEA based on CCR3 (Hsa)
- cd274 (CD274 molecule): marker via orthology, IEA based on CD274 (Hsa)
- cd68 (CD68 molecule): marker via orthology, IEA based on CD68 (Hsa)
- cemip2 (cell migration inducing hyaluronidase 2): implicated via orthology, IEA based on CEMIP2 (Hsa)
- ctla4 (cytotoxic T-lymphocyte associated protein 4): implicated via orthology, IEA based on CTLA4 (Hsa)
- ctnnb1 (catenin beta 1): marker via orthology, IEA based on CTNNB1 (Hsa)
- cxcl10 (C-X-C motif chemokine ligand 10): implicated via orthology, IEA based on CXCL10 (Hsa) | marker via orthology, IEA based on CXCL10 (Hsa)
- cxcl2 (C-X-C motif chemokine ligand 2): marker via orthology, IEA based on CXCL8 (Hsa)
- cxcl8a (C-X-C motif chemokine ligand 8a gene 1): marker via orthology, IEA based on CXCL8 (Hsa)
- cxcl8a.2 (C-X-C motif chemokine ligand 8a gene 2): marker via orthology, IEA based on CXCL8 (Hsa)
- cxcl8b.2 (C-X-C motif chemokine ligand 8b gene 2): marker via orthology, IEA based on CXCL8 (Hsa)
- cxcl9 (C-X-C motif chemokine ligand 9): implicated via orthology, IEA based on CXCL10 (Hsa) | marker via orthology, IEA based on CXCL10 (Hsa)
- cyp27b1 (cytochrome P450 family 27 subfamily B member 1): implicated via orthology, IEA based on CYP27B1 (Hsa)
- dmbt1l (deleted in malignant brain tumors 1 protein like): marker via orthology, IEA based on CD163 (Hsa)
- dock8 (dedicator of cytokinesis 8): implicated via orthology, IEA based on DOCK8 (Hsa)
- eftud2 (elongation factor Tu GTP binding domain containing 2): implicated via orthology, IEA based on EFTUD2 (Hsa)
- eif2ak2 (eukaryotic translation initiation factor 2 alpha kinase 2): implicated via orthology, IEA based on EIF2AK2 (Hsa)
- eif2ak3 (eukaryotic translation initiation factor 2 alpha kinase 3): marker via orthology, IEA based on EIF2AK3 (Hsa)
- fas (Fas cell surface death receptor): marker via orthology, IEA based on FAS (Hsa)
- faslg (Fas ligand): marker via orthology, IEA based on FASLG (Hsa)
- foxp3 (forkhead box P3): marker via orthology, IEA based on FOXP3 (Hsa)
- gpt (glutamic-pyruvate transaminase (alanine aminotransferase)): marker via orthology, IEA based on GPT (Hsa)
- ifnar2.2 (interferon (alpha, beta and omega) receptor 2, gene 2): implicated via orthology, IEA based on IFNAR2 (Hsa)
- ifng (interferon gamma): marker via orthology, IEA based on IFNG (Hsa)
- ifnl3 (interferon lambda 3 gene 1): marker via orthology, IEA based on IFNL1 (Hsa)
- ifnl3.4 (interferon lambda 3 gene 4): marker via orthology, IEA based on IFNL1 (Hsa)
- il10 (interleukin 10): implicated via orthology, IEA based on IL10 (Hsa)
- il10rb (interleukin 10 receptor subunit beta): implicated via orthology, IEA based on IL10RB (Hsa)
- il12b (interleukin 12B): implicated via orthology, IEA based on IL12B (Hsa)
- il18 (interleukin 18 gene 1): implicated via orthology, IEA based on IL18 (Hsa)
- il2rb (interleukin 2 receptor subunit beta): marker via orthology, IEA based on IL2RB (Hsa)
- il6 (interleukin 6): implicated via orthology, IEA based on IL6 (Hsa)
- itih4 (inter-alpha-trypsin inhibitor heavy chain family member 4): marker via orthology, IEA based on ITIH4 (Hsa)
- jak1 (Janus kinase 1 (a protein tyrosine kinase)): implicated via orthology, IEA based on JAK1 (Hsa)
- keap1 (kelch like ECH associated protein 1): marker via orthology, IEA based on KEAP1 (Hsa)
- krt18 (keratin 18, type I, gene 1): marker via orthology, IEA based on KRT18 (Hsa)
- lepr (leptin receptor): marker via orthology, IEA based on LEPR (Hsa)
- LOC100329164 (interferon lambda3): marker via orthology, IEA based on IFNL1 (Hsa)
- LOC100485927 (toll-like receptor 2 type-2): marker via orthology, IEA based on TLR2 (Hsa)
- LOC100496716 (interleukin-18): implicated via orthology, IEA based on IL18 (Hsa)
- LOC101730829 (deoxynucleoside triphosphate triphosphohydrolase SAMHD1-like): implicated via orthology, IEA based on SAMHD1 (Hsa)
- LOC101731336 (urokinase plasminogen activator surface receptor-like): marker via orthology, IEA based on PLAUR (Hsa)
- LOC101731406 (urokinase plasminogen activator surface receptor-like): marker via orthology, IEA based on PLAUR (Hsa)
- LOC101734074 (interferon lambda-3): implicated via orthology, IEA based on IFNL4 (Hsa) | marker via orthology, IEA based on IFNL1 (Hsa)
- LOC101734966 (interferon lambda-3): marker via orthology, IEA based on IFNL1 (Hsa)
- LOC105946710 (C-C motif chemokine 4 homolog): marker via orthology, IEA based on CCL4 (Hsa)
- LOC116406461 (UDP-glucuronosyltransferase 1-1-like): implicated via orthology, IEA based on UGT1A1 (Hsa)
- LOC116407927 (deoxynucleoside triphosphate triphosphohydrolase SAMHD1-like): implicated via orthology, IEA based on SAMHD1 (Hsa)
- LOC116408033 (interferon omega-1-like): implicated via orthology, IEA based on IFNA2 (Hsa)
- LOC116412419 (uncharacterized transmembrane protein DDB_G0289901-like): marker via orthology, IEA based on PLAUR (Hsa)
- map4k4 (mitogen-activated protein kinase kinase kinase kinase 4): marker via orthology, IEA based on MAP4K4 (Hsa)
- mbl2 (mannose binding lectin 2): implicated via orthology, IEA based on MBL2 (Hsa)
- mhc2-daa (major histocompatibility complex, class II, DA alpha): implicated via orthology, IEA based on HLA-DPA1 (Hsa), HLA-DQA1 (Hsa) | marker via orthology, IEA based on HLA-DPA1 (Hsa)
- mhc2-dab (major histocompatibility complex, class II, DA beta): implicated via orthology, IEA based on HLA-DPB1 (Hsa), HLA-DRB1 (Hsa); IEA based on HLA-DPB1 (Hsa), HLA-DQB1 (Hsa); IEA based on HLA-DPB1 (Hsa)
- mpl (MPL proto-oncogene, thrombopoietin receptor): marker via orthology, IEA based on MPL (Hsa)
- mthfr (methylenetetrahydrofolate reductase (NAD(P)H)): implicated via orthology, IEA based on MTHFR (Hsa)
- myd88 (myeloid differentiation primary response 88): marker via orthology, IEA based on MYD88 (Hsa)
- nfkbia (NFKB inhibitor alpha): implicated via orthology, IEA based on NFKBIA (Hsa)
- pdcd1 (programmed cell death 1): implicated via orthology, IEA based on PDCD1 (Hsa)
- pkr2 (double-stranded RNA activated protein kinase 2): implicated via orthology, IEA based on EIF2AK2 (Hsa)
- pkr3 (double-stranded RNA activated protein kinase 3): implicated via orthology, IEA based on EIF2AK2 (Hsa)
- ppp1r15b (protein phosphatase 1 regulatory subunit 15B): marker via orthology, IEA based on PPP1R15A (Hsa)
- prdm1 (PR domain 1): marker via orthology, IEA based on PRDM1 (Hsa)
- prex2 (phosphatidylinositol-3,4,5-trisphosphate-dependent Rac exchange factor 2): marker via orthology, IEA based on PREX2 (Hsa)
- samhd1 (SAM domain and HD domain 1): implicated via orthology, IEA based on SAMHD1 (Hsa)
- stat2 (signal transducer and activator of transcription 2): marker via orthology, IEA based on STAT2 (Hsa)
- stat4 (signal transducer and activator of transcription 4): implicated via orthology, IEA based on STAT4 (Hsa)
- sting1 (stimulator of interferon response cGAMP interactor 1): implicated via orthology, IEA based on STING1 (Hsa)
- tap1 (transporter 1, ATP-binding cassette, sub-family B (MDR/TAP)): marker via orthology, IEA based on TAP1 (Hsa)
- tert (telomerase reverse transcriptase): implicated via orthology, IEA based on TERT (Hsa)
- tgfb1 (transforming growth factor beta 1): implicated via orthology, IEA based on TGFB1 (Hsa)
- tlr2 (toll like receptor 2): marker via orthology, IEA based on TLR2 (Hsa)
- tlr3 (toll like receptor 3): implicated via orthology, IEA based on TLR3 (Hsa)
- tlr9 (toll like receptor 9): marker via orthology, IEA based on TLR9 (Hsa) | implicated via orthology, IEA based on TLR9 (Hsa)
- tnf (tumor necrosis factor): implicated via orthology, IEA based on TNF (Hsa)
- tnfsf13b (TNF superfamily member 13b): marker via orthology, IEA based on TNFSF13B (Hsa)
- ugt1a1 (UDP glucuronosyltransferase 1 family, polypeptide A1): implicated via orthology, IEA based on UGT1A1 (Hsa), UGT1A6 (Hsa)
- vdr (vitamin D receptor): implicated via orthology, IEA based on VDR (Hsa)
- XB5857568 (provisional ortholog of apolipoprotein A1): marker via orthology, IEA based on APOA1 (Hsa)
- xilr1 (Ig-like receptor 1): marker via orthology, IEA based on NCR1 (Hsa) | implicated via orthology, IEA based on KIR3DS1 (Hsa)
- xilr2 (Ig-like receptor 2): implicated via orthology, IEA based on KIR3DS1 (Hsa)
- xrcc1 (X-ray repair complementing defective repair in Chinese hamster cells 1): implicated via orthology, IEA based on XRCC1 (Hsa)
- zc3h12a (zinc finger CCCH-type containing 12A): implicated via orthology, IEA based on ZC3H12A (Hsa)
- zfhx3 (zinc finger homeobox 3): marker via orthology, IEA based on ZFHX3 (Hsa)
